positive regulation of miRNA-mediated gene silencing (GO:2000637)
Rattus norvegicus, miEAA, GO Annotations indirect mature

microRNAs (6):
rno-miR-124-3p rno-miR-134-5p rno-miR-146a-5p rno-miR-17-5p rno-miR-98-5p rno-miR-9a-5p
